Set: GOBP_2_DEOXYRIBONUCLEOSIDE_METABOLIC_PROCESS
Species: Mus musculus
Database: MSigDB 2026.2.Mm, GO biological process
Description: 2'-deoxyribonucleoside metabolic process
Exact source: GO:0009120

Members (16):
- Ada (adenosine deaminase)
- Cda (cytidine deaminase)
- Cdk1 (cyclin dependent kinase 1)
- Dck (deoxycytidine kinase)
- Dera (deoxyribose-phosphate aldolase)
- Dpyd (dihydropyrimidine dehydrogenase)
- Dtymk (deoxythymidylate kinase)
- Fzr1 (fizzy and cell division cycle 20 related 1)
- Gda (guanine deaminase)
- Pnp (purine-nucleoside phosphorylase)
- Tk1 (thymidine kinase 1)
- Tk2 (thymidine kinase 2, mitochondrial)
- Uox (urate oxidase)
- Urad (ureidoimidazoline (2-oxo-4-hydroxy-4-carboxy-5) decarboxylase)
- Urah (urate (5-hydroxyiso-) hydrolase)
- Xdh (xanthine dehydrogenase)
